MEIS3
Homo sapiens, Harmonizome dataset JASPAR Predicted Human Transcription Factor Targets 2025

Meis homeobox 3.  (NCBI Entrez Gene Database, 56917)

Link: https://ncbi.nlm.nih.gov/gene/56917
Set type: transcription factor
Association: target gene-transcription factor associations predicted using known transcription factor binding site motifs
Measurement: association by computational motif search

Genes (1693):
SLC39A13-AS1, H4C15, ZDHHC11, BPY2B, BPY2, ATAT1, OR8K5, FAM25G, CNTN2, IL36R, MIURF, ASB11, KRTAP13-3, H2BC4, GAPDHS, H3C7, SPTBN4, SCGB1A1, IL3RA, CYP3A7-CYP3A51P, CFAP144, IL9R, BRS3, SUV39H1, RNF138,
CCRL2, SUN3, LCE7A, RNASE7, OR12D3, TTF2, LIMD1, SYNM, OR5H2, ARID3C, OR52B2, LCN8, MUC1, ZBTB17, OARD1, RNASE11, OR8K3, DNPEP, HMGB1, RASGRP3, FAM120AOS, WDR88, VAMP1, GPR141, POLG2,
B3GALT2, ZNF776, ARRDC4, AGTR1, CBLN2, MSANTD3-TMEFF1, OR2AE1, SGK3, TMPRSS11A, SRMS, LZTS1, SELPLG, ARMCX5-GPRASP2, RNASE1, IFIT5, SELE, SEMA3E, EVI2A, CEACAM21, ACHE, CACNA1C, CD1E, SMYD1, PPP1R1B, METAP1,
SSX4B, CAPN2, LGSN, OR4A5, CADM4, PRAMEF1, PRAMEF2, HIF1AN, EEF1A1, KIAA0513, OR5M11, LRRC37A3, NDUFA5, ATXN1L, PDE6B, TOR3A, PADI4, MYOT, NBPF19, TINAG, SLC5A5, SLC25A33, GDI2, PRR23D2, SEC31B,
TRIM6-TRIM34, KRTAP4-12, KLRF1, XCR1, RPL34, MOGAT3, OR7G3, OR14A16, ZNF835, KRTAP5-11, ABHD12B, DNAI1, ACTRT1, UGT1A4, DSPP, UGT1A5, MC4R, C1QTNF9B, FICD, CEACAM5, OR2B6, CLDN24, TANK, COBLL1, KCTD3,
GABRP, ASB17, ZNF479, WNT1, NHLRC1, RNASE3, GGT5, CLEC1B, SPPL2C, MRPL43, NQO2, WFDC10A, ABRAXAS1, IL38, ZNF563, SEPSECS, AMY1A, MRGPRX2, PATE1, CD160, UFD1, TMIGD2, POTEB3, SLC16A7, IL9,
MFAP3L, TBC1D31, PNKD, UNCX, CDK5R1, LRGUK, WFDC1, ZNF100, P2RY8, SLC10A5, TP53I3, CD300LD, SEH1L, CLDN22, TUBB, ARAF, STAB2, RNASE12, BDH1, HMGCR, ACSM2B, KRT82, GBP7, GPR32, PRAP1,
LMNTD2, CPLANE2, MSRA, KRTAP16-1, AP1M1, SEMA6D, PROC, SEMG1, SPRY3, IFIT1B, OR8U3, SSU72L6, DHX40, UVRAG, POU2F3, ACTR1B, OR10C1, TUT1, RPS27A, FAIM2, PLA2G4D, SLC11A1, SPEGNB, CALHM3, COQ8B,
ERGIC2, CASD1, TMEM278, OR4M2B, DSE, SSTR3, INSRR, SEMG2, ZHX3, CSRP1, IFT43, RPA3, SPATA3, PKMYT1, LAIR2, TECRL, MPG, RASL10B, KRT32, MOG, OR56B2, ZBP1, TIMM22, GRAMD2B, DUSP28,
QRSL1, PCDHGA5, SYNDIG1, PLA2G4F, KRTAP6-1, ACBD3, OR51G1, SIGLEC16, EVC2, WHAMM, GCLC, RASSF7, DCD, GALT, ASCC1, MLIP, PRPSAP2, SPINT1, SLN, SLC28A1, CDH19, PSKH2, CD40LG, GHRH, PPM1K,
ZNF485, OR51S1, CDY1, CDY2A, NAA20, UQCRH, MRPL39, GHR, ANKDD1B, GSTM4, PPP2R2B, ERCC1, DKK2, CEP72, TMEM252, IL27, PITRM1, SPANXN3, MOGAT1, CELA2A, CCNY, TTC32, TRMT9B, STK38L, OR4C46,
CAMSAP2, SGCA, TTK, ATP23, PRKCA, ENAM, ZSCAN9, TTR, ZNF185, CD68, PSG6, SASH3, TSPYL4, PIK3CA, H2AC4, OR11L1, SBDS, KLK10, SMOC1, ITLN1, CHGA, ROPN1, DOK3, RBL1, NIM1K,
DNAJB8, HMGB3, OR8D4, RESP18, NEFM, RAMAC, RSL24D1, SPATA9, SNTN, OR6F1, ELMOD3, STAMBP, KCTD11, GRK3, RBBP6, FBN2, VILL, BBC3, PDE6D, ENTPD3, DNAH14, FBF1, CCDC125, ETFBKMT, FGA,
DUSP12, ADGRE5, STK4, CNN1, CDADC1, OR51A2, IL23R, UCHL3, COMMD6, TNFRSF9, UGT1A3, CCDC33, AS3MT, ITIH3, SENP8, OR8D2, BOLA2B, DLGAP3, DOCK3, TTC36, PROX2, OR1E1, OR10G6, TCF7L2, RPS17,
SLC9C1, RTTN, ZNF682, PLPBP, KRTAP4-8, SOAT2, PTGES2, SLC6A18, FARP1, LRP10, KRTAP4-6, APOA4, KRTAP4-5, TBP, ZNF547, PPP1R9A, CLRN3, ZNF471, ZNF354A, AQP8, USP17L7, ICE1, ABCG2, DUS4L, PCDHA6,
DEFA1, TAB3, ZNF681, FOLR2, OR51V1, MSANTD1, NAALAD2, TXNDC8, FFAR3, USP17L8, CSNK2A3, FRG2C, PTRH2, BPIFC, CLIC5, SRFBP1, OR2I1, FBXO38, ZBTB34, CCM2, SLC38A1, MINDY3, B3GNT3, FAM161B, COQ6,
ZC3HC1, TFF1, MX2, NUDT19, CLDN12, VGF, DCAF7, LCE6A, LIPH, OR4A16, LILRB4, TRIM49D2, OR9I1, HNF1A, OR5K3, RORA, STK39, DEFB118, WDR83OS, IGLL1, ZNF77, SPATA7, CD1C, ZNF429, HPCAL1,
OR52R1, KRTAP19-1, SLC9A9, SPDYE8, ZNF219, LAMB1, AZIN2, GNG14, YIF1A, KCNK16, RETREG2, PDLIM3, ALG10B, GSX1, OR10Q1, DCHS1, IFRD1, FGF23, KATNA1, TGFBR1, P4HA3, TRUB2, THOC3, ANGPTL3, GUK1,
CDHR5, MRGPRD, OR10T2, CXCL5, XKR9, HMGCL, MLANA, RUBCN, KLHL38, GYPE, NUTM2D, NUTM2B, NUTM2A, LRRC28, TTC23, NPS, ODAPH, PTGES, SPRR3, COQ4, BCL2L2, TIMP4, ASNS, ODF1, NSG1,
ZFAND4, TEDDM1, PAPOLA, STS, SOX2, IFI44, ZNF701, CADM3, PRKAR1A, CYP4A22, RNPEP, CENPS-CORT, SHROOM1, WFDC5, CD99, SEPHS2, DUSP13B, DUSP13A, ZNF705G, P2RY14, ABHD13, GASK1B, RGPD1, RANBP3L, SSR2,
HPDL, PGPEP1, CEP63, CIMAP1C, FASN, LSM2, COG4, OR1L3, DHRS7, ITM2B, LIPN, MAGEA10, LRRC10, RNPC3, ATP6V0D2, MPP2, DNM2, PRRG2, CS, OR5M8, OR6S1, IFNG, CHMP1B, CDK20, PFKFB1,
KLKB1, TAPBPL, TIPE2, SEL1L, ZNF367, TNFAIP8L2-SCNM1, IL21R, RDH16, KIAA2012, ELF3, MPRIP, CCND3, HMGB4, ABCB4, TBC1D19, SCG2, FCRLA, TSHZ3, DMAP1, RDH5, MBOAT4, TAF7, CLEC5A, ABCC2, NDUFB11,
KRT31, HLA-DQA2, ADH6, RBIS, EPX, ARMCX1, GUCA1B, TMCO2, NUCB1, TPGS1, MAP2K3, CFB, HLA-A, NACA, HMOX1, MAGEA3, HCRT, DIDO1, RNASE9, CHID1, ZNF341, NEU3, PVALEF, URI1, SH3GL3,
ARHGAP9, CDKL4, THAP12, MEX3C, C1QBP, SPANXA2, ZNF44, TFF3, RNF13, NTMT2, GTF2H3, SNCB, KCNC2, COQ10B, EIF2B1, SCN1A, CASS4, EML3, IFNL2, VPS50, FAM90A10, FAM90A19, HPX, PUS7L, CPED1,
KAT6A, OR52E1, TMPRSS15, TRHDE, ZNF705A, FANCB, RNASE8, PLEKHO1, MOSPD2, OR10G8, VWA3A, PRKD1, TMPRSS7, FSHB, PIP4K2C, CRYGA, LAPTM5, KRT39, PHC1, KLRC4-KLRK1, TAS2R7, TMLHE, PLPP6, PAFAH2, ALG9,
CACYBP, RNF169, TXNDC2, HNRNPCL4, TSLIG3C, OR13C2, KRT23, NCALD, CAMK4, PPAN-P2RY11, RASSF4, PRKAB2, GPR83, ERVV-2, SCFD2, STX7, SPIC, AADAC, ADAMDEC1, RNF111, OR5B17, DERL1, ARHGEF18, UCP3, OR2A12,
C1QTNF3, PPP1R16B, ACP3, ACKR5, CEP128, PTPN4, OCSTAMP, ASIC5, SLC18A2, ADCY2, LGALS14, SERPINA9, MRRF, EML1, DPEP2NB, TAF11L7, SSU72L3, OR2M4, OR10G2, DUSP21, OR1J1, TMEM156, RBMX2, FMO3, APBB1IP,
SPRR2F, ZYG11B, MGST3, ANKRD42, DOC2A, TANC2, C1QTNF8, UBP1, CTRB1, POLN, CMTM1, SGIP1, GMNN, HAUS3, SLC9B1, SVIP, TRIB3, SNAP29, OR2T10, PRSS58, SNPH, RALGAPA2, EPAS1, DCTN2, BCL7B,
ADGRE1, PTGDR2, ABHD1, TMEM109, STXBP1, NIBAN2, SMIM31, CTXN3, ANKRD44, PTN, CLVS1, PDCD6IP, MC3R, GNG2, SUN5, SLC38A11, KRT79, FKBP2, ZNFX1, ZNF236, SLC5A8, TMEM145, DCLK2, KCNMB3, AKR1C3,
SAMHD1, POC5, HRCT1, ANKRD2, SLC26A11, PRR20E, P2RY12, KRTAP19-3, SPAG6, NCKAP1L, OR4F17, LRRC8C-DT, TMED9, CD248, FZD1, AGAP4, GLRX5, SLC40A1, FAM181A, SERF1A, SERF1B, CELF5, ATP10A, ZNF510, GDAP1L1,
DNAJC6, MIPEP, ZNHIT1, PRAMEF26, HSP90AB1, RXYLT1, OR4A47, CDK3, LINC02268, DIRAS3, OR9A2, ACLY, TMEM81, BDKRB1, SND1, ODAD4, LATS1, SLC38A5, MCOLN1, FGFBP2, ZNF334, KRTAP12-3, OR13C9, CD1D, ADIG,
OR10X1, NUP58, UGT2B10, TFAP2C, SLC51B, PRSS23, AKAP4, RNF185, LMNTD1, OR2T33, IGIP, EFCAB3, DEFB123, PEX26, RNF7, MITF, AIG1, BHLHA9, TBC1D7, RPS3, KIR2DL4, RSU1, SPMIP9, SERPINA12, BAZ2A,
EDRF1, PSTPIP1, UMOD, ATP13A1, TOX4, KRTAP29-1, ABI3, CHAF1A, CCNB1, SCIMP, GNGT2, GUCA1ANB-GUCA1A, FRMD3, LRRC9, TEX19, AVL9, FYCO1, SPDYE2B, SPDYE1, SPDYE2, NDE1, DGCR2, OR14C36, OR7G1, ZMYND15,
TLCD2, SP6, COX18, STAC3, MARF1, ANKS4B, SLC22A24, KPNA5, DCAF11, FXYD1, GNG13, ZNF551, MEA1, CCKAR, MICAL2, GIN1, TAB2, PDPK1, GIPR, CLDN10, TMEM60, CNTNAP5, PPP1R3A, OR51F1, SORT1,
ZSWIM5, OR4Q3, FXYD4, MARVELD1, MRPL20, ZNF695, ZNF467, AKR7L, ZNF91, PRKCB, CCR7, CAPN8, ZNF724, RAB27B, SPHK1, RERE, ARL6, RTN4IP1, BATF, TMEM174, SERPINE3, OR2A42, PECR, CER1, CKAP4,
GPRASP2, STX4, CTDNEP1, HRNR, LINC02560, ALDH5A1, OGT, TJP2, RNF24, SPRYD7, CD300C, KIAA0040, OR52A1, CFTR, APBA1, MST1R, LYZL6, H2BC12L, HMGB2, GDNF, INO80E, STIM1, CLPTM1, PLIN2, HCN3,
CD8B2, ZNF593OS, LINC02893, RPL4, TRIM13, EPB41L5, CAMKMT, PREPL, ZNF641, KHDC3L, BTBD6, GALNT1, RAB26, SFTPD, TGFBI, ZFYVE9, SLC28A3, MFAP4, ACOX1, TEN1, ZNF804A, LRRTM4, LRFN4, ARFIP1, RDH8,
AICDA, TMEM62, GLRX3, CHMP4C, P2RY10, PNLIPRP1, TENT2, ARCN1, SPEF1, OR6J1, RPS7, P2RX7, AKR1C2, CALCOCO1, MYO1F, CTU1, EYA4, PDE3A, FEZ2, EXOC7, WDR75, ZBTB4, POLR2A, STPG1, KLK2,
HMHB1, ADAM20, GIMAP1, COLGALT1, PCLO, TSPO2, PSMA5, EDEM3, CA5B, KCNJ14, NOS1AP, CLEC10A, MRPS14, RNF148, LMO7, SLC25A45, USP40, TRPC6, DPYSL5, FUCA1, ADGRG1, PLCB1, MYH8, SLC6A16, AIM2,
PKD2L1, AJM1, CD28, TTYH1, CXXC5, USP33, SDC4, MYL1, FABP5, CDKL1, OR2F2, VWC2L, GPAT2, RBM17, ST3GAL5, KLHL15, SP8, EXPH5, GOLGA6A, DEFB105A, NPNT, SSU72L5, KCNK1, STAP2, FASLG,
OTULIN-DT, OR4D2, ALDH3A1, LIN54, CLEC19A, TP53RK, EDAR, NDUFV1, CDH10, NOX1, ASB14, CFAP95, GPAM, PCDHA8, SCHIP1, BRIP1, OR51B4, HOXC11, OR52A5, TYW1, ALPP, RNASEK, OR4N2, ETFA, NCLN,
EPB41L1, RABIF, CRY2, MAG, PLEKHA1, FOXS1, HSPA4L, SIRPA, ACTR10, KCNIP3, MIDN, CTCF, PEX11G, CORO1A, OR4K2, KIAA0232, IFIT3, SOCS4, IQCF3, IFI44L, CHD9NB, OR10G7, RYBP, IER5, ANKRD55,
ADRA1B, KIF20B, ZP4, SLC51A, MOCS1, ZDHHC19, RGS8, RAD52, ERC1, GOLGA8G, ZNF624, CKAP2L, OR6B2, SPRR1A, VPS11, OR10V1, RNF11, CLEC3B, PCK2, BEST3, PCDHGC3, H2BC1, TBC1D3G, H2AC1, DUT-AS1,
NCR3, KCNAB2, GLYR1, HLA-G, OR1E2, OR2J1, MICU2, DBNDD2, RAD54B, CENPP, MTIF3, HSBP1, PABIR1, UMODL1, ULBP3, OR6M1, DUS2, FITM2, CKM, PGR, FANCG, ZDHHC22, PSMA8, UGT1A7, BMPR1A,
SLF2, MCAT, MPV17, HADH, MIDEAS, WFDC12, SNRPD2, BCCIP, TRIM4, CYP3A5, TMEM108, LMF2, IL11RA, RAB35, OR5D16, KRTAP9-1, DLC1, ERVV-1, AGPS, NPC1L1, OR2J2, NFE2L2, SAC3D1, OR1N1, SCAMP4,
OR2T5, EIF4E1B, PSG4, LOC102724652, CEP350, TWF2, TEX264, DENND2B, ARMH4, SKOR2, BRME1, ZSCAN16, GLYAT, SH3TC2, PPM1M, PANK3, POT1, SLC16A6, KRTAP4-1, SNRNP35, PLAA, SH2D5, NAMPT, SLC25A4, SBSPON,
CCDC70, MAPK9, LIX1, GLYATL3, OR6Q1, RAB43, LSMEM1, ZNF782, HOMER2, MAGEB6B, OR4C5, TMEM135, ELANE, UAP1L1, ZNF774, MALRD1, GATA3, INSL5, USP17L2, GNRH1, TSSK4, PSTK, PUS10, FKBP15, SLC31A1,
DNAJB6, ZNF160, TEX44, VWA2, OR4P4, SENP6, OR6C65, ASCL4, RIPK2, CACNG1, P2RX3, PPEF2, ASPG, DMXL2, DDTL, PDHX, RPRD2, DGKB, CSTL1, TAS2R30, SEC61A1, DEFA1B, DEFA3, SLTM, BIRC2,
SH3RF2, MGLL, UGT1A8, ARSI, CDK5RAP2, VWA5A, HHLA1, SERPINB12, GPR50, KIF14, PLCH2, TRIP11, CA3, LACC1, PMPCB, NPFF, AZIN1, DIAPH3, MAGI2, DHRS9, TMC3, CARTPT, OR10J5, OR6C2, MARS2,
LEUTX, TXN2, FAM209B, FCN2, PAIP2, PNLDC1, ATP2A1, CST9L, SLC6A4, RBM22, TMEM213, EIF4E, ADAM29, CHRNE, PTH1R, USP17L3, PWP1, GRIA4, IKZF3, FRRS1, BUB1B-PAK6, PARD3, CTAGE8, USP11, EEIG2,
PTPRB, UGT2A3, OPN5, PKIB, SERINC1, GPR160, IGLL5, KCTD2, MYOZ3, GPRIN1, RAD23B, TRIM75, CIAO1, TMEM127, CYP4F3, EFCAB9, NNT, TEX50, BPIFB3, ITGB7, RXRA, GPR148, OR13C8, RNF133, RDH12,
OR4K14, BPIFA2, ROS1, OPN4, SPADH, FCER2, GSTA3, ZNF674, GJE1, TTC8, RIBC1, ANKFY1, NR1D1, LY9, GRIP2, NDUFB4, ACTR2, TMOD4, AHRR, CLEC9A, SNX12, OR6B1, SAFB, NCOA1, ITM2C,
EPN3, CREB5, PANO1, PI16, MECP2, ZNF366, OR2T12, GUCY2F, LRCOL1, TLX2, P2RY6, CFAP44, DEFB124, P2RY4, MEP1A, RNF167, SLC25A11, PLCG1, ZNF875, PWP2, TBC1D26, PPOX, ST3GAL6, FBXO21, SEC24A,
MLLT10, ZNF526, HEATR5B, GPATCH11, PCDHB5, OR8G5, SSR1, PCYT2, ANXA8L1, FOXP3, MYRIP, PRPF19, SYNPO2L, ACAP1, CDH5, NEUROD6, SPRR1B, MTHFD2, HSFY2, TRMT10C, LCK, RAB3C, SERPINI1, PDCD10, OXSM,
VEZT, LGALS12, IZUMO1R, INPP5J, CEL, TUBGCP3, ZC3H14, SIGMAR1, ZNF660, DHRS2, SETD4, ZNF765, MRPS11, MRPL46, PDE12, CDC50A, ZNF699, ESM1, YWHAQ, CRYZ, ARID4A, NARS2, TYW3, ZNF335, MAGEB5,
TAAR1, KAT14, NCK1, RETSAT, GNS, TMEM190, TBC1D30, SYCP3, GLRA3, PTPRC, POLR2K, MLNR, SIPA1L2, MOB1B, SPAM1, LRRC53, RBPJ, MED4, SVOPL, POLR2C, ABTB3, RIOK3, COMMD3-BMI1, KRTAP5-2, LAMP5,
OR51I1, KATNAL1, PDE8B, NKX2-3, LACTB2, H1-6, HSFX4, FAM110A, ZNF33A, IL17F, PNOC, CELSR2, CYB561D1, TIGD1, EIF4E2, SLC39A14, HIBADH, H3-4, COQ9, CIAPIN1, SCGB1D1, CALML3, GALP, RBM42, IGFL1,
GMFB, DUXB, ZNF114, PRH2, XAGE5, ZSCAN20, VCX, CT47A7, CT47A4, CT47A3, CT47A2, CT47A1, CT47A9, CT47A8, CT47A6, CT47A5, CT47A12, CT47A11, CT47A10, SLAMF6, TMEM35A, RETNLB, UBE2L3, DUSP14, ZDHHC8,
PLS1, SNX2, CD44, LY6D, ZNF74, MBIP, PPP1R2B, EXD3, EFNA1, TAS2R31, NOXA1, TSPY10, OR4L1, GALNT15, OR1S1, ASB12, NELL2, ARL6IP1, ZCWPW2, P2RX5, ZNF391, TAF5, HS3ST2, GTF2A2, CLSTN2,
COPS5, MYBPHL, PSME1, SLC48A1, TRIM56, OR5F1, OR14K1, PHF20L1, PNLIP, NBPF6, MALSU1, ADGRL2, SMR3B, NMT1, GEN1, CA1, TNFSF18, MICALL1, KHDRBS3, ING3, RAB3D, GIT2, GAS2, ATG3, PGRMC2,
TAS2R50, SMIM20, NOLC1, AKR1C4, FAM236A, RPL11, CYSLTR2, TRIM42, PSMA7, PABPC4L, PRL, SLPI, CCDC97, CSPP1, SMIM30, TPTE2, RRAD, MRS2, NOBOX, CEP295, LRRTM1, MTRF1, TMPRSS11B, ALDH3A2, KDM6A,
BPIFB4, LYSMD3, ADGRV1, KRTAP13-2, CHD1L, ACAP3, PUDP, POLR3B, VMAC, TP53, SH3TC1, LARGE2, VAMP3, TNRC6B, TCEAL1, CEP95, MPZ, OR6K6, SLC25A34, ACTR1A, PERP, SRRD, ABHD17C, CEP290, TIMD4,
SLX9, HEYL, PAX5, OR7A17, NCMAP, EXOSC5, NYAP2, CD3E, EFNB1, NDFIP2, ANKRD60, IARS1, ENTPD1, KRABD5, MYOZ1, PHKG1, DTX1, CMTR2, KCND2, TEX261, LOC112694756, RHBDD2, USP21, GFRAL, SFPQ,
SERP2, WIPF2, GRAMD1A, CRNN, SUPV3L1, PRAMEF11, CNDP1, TRPV1, STMN4, RABAC1, RAB18, EIF2B5, SPATA31H1, MROH7, CD22, MRLN, KANTR, MEOX1, NRG4, TMEM266, OTOP2, FAM219B, TTLL10, USH1G, SPDYE18,
GDF2, ANKIB1, TRIM51G, HMGCLL1, RPS26, TAS2R46, RGS21, MBL2, MMAB, TAS2R43, OR10A3, OR1C1, FMNL3, CPVL, SMYD5, TOPAZ1, LRCH4, GSTK1, POMGNT1, GGTA1, HMGXB3, OR1D5, DMRTC1B, FOXN4, TIMM9,
KIAA0586, SERPINB7, SYNCRIP, OR52L1, EIF2AK1, TAS2R3, MUL1, STPG3, PPIAP39, LAMP1, EFCAB13, SMIM29, BLVRB, ICE2, IRF6, CC2D1B, SST, WDR6, BTBD10, SFXN5, SNX9, KAZN, TMEM233, ACTC1, RFX4,
CCDC89, CCR9, SLC27A3, TDRD6, PRSS3, OR8B3, LGALS7B, FMOD, CPNE5, PCSK1N, DOK2, OR8B2, ENO3, KCNIP1, PTOV1, SPDYE3, CCT3, USF1, CYP3A43, REM1, PGAP1, OR7D2, PLEKHG4B, FRY, PDE4C,
ACBD5, EPHB1, SDR39U1, RNF20, PGAP4, PARVG, OPN1MW3, RNF19A, ENC1, RTN4R, FMO4, SERTAD4, GNMT, ARHGAP39, IQCK, SLC15A4, XAB2, PET100
